Organism: Homo sapiens
Source: SynGO expert annotations, shown on human orthologs

Genes annotated directly (11):
- EVI5 (ecotropic viral integration site 5): (Intact tissue, Genetic transformation, RNAi / shRNA, Antibody, Wide-field fluorescence) PMID 23100538
- EVI5L (ecotropic viral integration site 5 like): (Intact tissue, Genetic transformation, RNAi / shRNA, Antibody, Wide-field fluorescence) PMID 23100538
- P2RX7 (purinergic receptor P2X 7): (Intact tissue, Antagonist / agonist, Biochemical fractionation, ELISA) PMID 24037803
- PRKCE (protein kinase C epsilon): (Intact tissue, Genetic transformation, Wide-field fluorescence) PMID 17128266
- PTPN23 (protein tyrosine phosphatase non-receptor type 23): (Intact tissue, RNAi / shRNA, Over-expression, Antibody, Wide-field fluorescence) PMID 29378961
- RAB11B (RAB11B, member RAS oncogene family): (Non-neuronal tissue, Over-expression, unlisted assay type) PMID 14627637
- RAB3A (RAB3A, member RAS oncogene family): (Cultured neurons, Genetic transformation, pHluorin assay) PMID 31679900
- STXBP5 (syntaxin binding protein 5): (Intact tissue, Genetic transformation, Electron Microscopy, Microscopy) PMID 17881523; (Intact tissue, Genetic transformation, Electron Microscopy, Wide-field fluorescence, Optical physiology) PMID 17881523
- TBC1D2 (TBC1 domain family member 2): (Intact tissue, Genetic transformation, RNAi / shRNA, Antibody, Wide-field fluorescence) PMID 23100538
- TBC1D2B (TBC1 domain family member 2B): (Intact tissue, Genetic transformation, RNAi / shRNA, Antibody, Wide-field fluorescence) PMID 23100538
- UNC13B (unc-13 homolog B): (Cultured neurons, Over-expression, pHluorin assay) PMID 31679900

Synaptic term: regulation of presynaptic dense core vesicle exocytosis
Identifier: GO:0099161
Parent terms: under presynaptic dense core vesicle exocytosis
